microRNA set: regulation of timing of plant organ formation (GO:0090709)
Species: Arabidopsis thaliana
Database: miEAA, GO Annotations indirect mature

microRNAs (2):
ath-miR164b-5p ath-miR164a
